Gene list: regulation of glycolytic process
Species: Homo sapiens
Database: Harmonizome dataset GO Biological Process Annotations 2015
Description: Any process that modulates the frequency, rate or extent of glycolysis. (Gene Ontology, GO_0006110)
Link: http://amigo.geneontology.org/amigo/term/GO:0006110
Set type: biological process

Genes (27):
ARNT, DDIT4, ECD, ENTPD5, FBP1, GAPDHS, GCK, GPD1, HDAC4, HIF1A, HTR2A, IER3, IGF1, INS, INSR, MLXIPL, NCOR1, OGT, P2RX7, PGAM1, PPARA, PPARGC1A, PRKAA1, PRKAA2, PRKAG1,
PRKAG2, STAT3
